Set: nell2
Organism: Homo sapiens
Source: Harmonizome dataset GeneRIF Biological Term Annotations
Set type: biological term
Association: gene-biological term associations from literature-supported statements describing functions of genes
Measurement: association by literature curation
NEL-like 2 (chicken). The protein encoded by this gene is a glycoprotein containing several von Willebrand factor C domains and epidermal growth factor (EGF)-like domains. The encoded protein acts as a homotrimer and is found in the cytoplasm. Several variants encoding a few different isoforms exist, and at least one isoform appears to be a secreted protein. Studies in mouse suggest that this protein plays a role in neural cell growth and differentiation as well as in oncogenesis. [provided by RefSeq, Feb 2009] (NCBI Entrez Gene Database, 4753)

Genes (2):
- NELL2 (neural EGFL like 2)
- E2F1 (E2F transcription factor 1)
